# pentose catabolic process

Organism: Candida tropicalis MYA-3404
Source: Gene Ontology annotations
Aspect: biological process
Evidence codes: IEA electronic annotation

The chemical reactions and pathways resulting in the breakdown of a pentose, any monosaccharide with a chain of five carbon atoms in the molecule.

Genes annotated directly (1):
- ZCF13 (Zcf13p): acts upstream of or within, IEA

Further genes annotated to more specific terms (2):
- RBK1 (putative ribokinase)
- ARD (Ardp)

Identifier: GO:0019323
Synonyms: pentose breakdown; pentose catabolism; pentose degradation
Parent terms: is a pentose metabolic process; is a monosaccharide catabolic process
Child terms with annotated genes: D-ribose catabolic process (1); arabinose catabolic process (1)
